Organism: Homo sapiens
Source: miEAA, miRBase Seed family mature

microRNAs (1):
hsa-miR-12121

microRNA set: UGCCACG
